Organism: Homo sapiens
Source: Enrichr library Azimuth 2023
Set type: marker genes of a cell type
Resource: https://azimuth.hubmapconsortium.org/

Genes (9):
CCDC71L CPXM1 DMKN FGF7 MEDAG OSR1 PPA1 PTMA STEAP1

Gene list: Lung v1-L2-Lipofibroblast
